Organism: Mus musculus
Source: Enrichr library MGI Mammalian Phenotype Level 4 2024
Set type: genes associated with a phenotype
Resource: http://www.informatics.jax.org/

Genes (107):
Sun1, Tcf4, Cep55, Rspo1, Atr, Cpt1c, Ssbp2, Hsd17b2, Nrdc, Ncaph2, Zfp462, Nde1, Dusp8, Ppt1, Kif14, Peli1, Pogz, Minpp1, Mbd1, Cit, Ass1, Hdac2, MIR124-1HG, Pole4, Grn,
App, Ccdc92, Vamp7, Fbxo41, Aspm, Creb3, Ncald, Negr1, Adcy3, Rere, Ube3a, Kifbp, Tert, Sbf1, Plppr4, Copb2, Wdr62, Hfe, Sirt1, Gpc1, Npc1, Dnajc30, Vcp, Ctsf, Htra2,
Tkt, Csmd3, Cep135, Akt3, Pah, Eef1d, Sfrp1, Bckdk, Slc1a4, Dedd, Syn2, Mecp2, Ubqln4, Tmem106b, Scn1a, Pikfyve, Ghr, Prl3d1, Slc2a1, Clp1, Zdhhc17, Pdcd6ip, Gnpat, Rbfox3, Cav1,
B4galt2, Ppt2, Cpap, Trappc9, Cers1, Snph, Chmp1a, Cacna2d2, Zfp521, Dyrk1a, Pfdn5, Gkn2, Zdhhc13, Sp9, Cdk5rap2, Ckb, Trim67, Emx1, Fnbp1l, Msi2, Myt1l, Atxn1, Shh, Zfyve26, Tg,
MIR124-1, Lama2, Cyp27a1, Tmem248, Rnf10, Hap1, Otx1

Gene list: Decreased Brain Weight MP:0002175
